Organism: Drosophila melanogaster
Source: FlyBase phenotype annotations (phenotypic class, or the anatomical structure affected)

Genes whose perturbation gives this phenotype (2):
- PlexA (Plexin A): PlexA<22> (P-stage) PMID:38738602
- Sema1a (Semaphorin 1a): Sema1a<k13702> (P-stage) PMID:38738602

Phenotype: transmedullary neuron Tm5
Transmedullary neuron that terminates in lobula layer 5 with bleb-type arborizations. It displays fine arborizations in medulla layers M3 and M6 and other, depending on the subtype. It has bleb-type terminals in layers M6 and M8. It has three subtypes.
Identifier: FBbt:00003793
Synonyms: Tm5
Parent terms: is a transmedullary neuron; is a secondary neuron
